GO term: holocytochrome-c synthase activity
Species: Homo sapiens
Database: Gene Ontology annotations
Description: Catalysis of the reaction: holocytochrome c = apocytochrome c + heme.
Identifier: GO:0004408
Parent terms: is a carbon-sulfur lyase activity; is a catalytic activity, acting on a protein
Aspect: molecular function
Evidence codes: IBA biological aspect of ancestor; IDA direct assay; IEA electronic annotation; TAS traceable author statement

Genes annotated directly (1):
- HCCS (holocytochrome c synthase): enables, IDA PMID:23150584; IDA (has input CYC1) PMID:39766190; TAS PMID:8661044; TAS; 2 more
